sea
Homo sapiens, Harmonizome dataset GeneRIF Biological Term Annotations

Set type: biological term
Association: gene-biological term associations from literature-supported statements describing functions of genes
Measurement: association by literature curation

Genes (26):
- ACE (angiotensin I converting enzyme)
- ADGRF5 (adhesion G protein-coupled receptor F5)
- ASIC3 (acid sensing ion channel subunit 3)
- CCL2 (C-C motif chemokine ligand 2)
- CD226 (CD226 molecule)
- CXCL8 (C-X-C motif chemokine ligand 8)
- DEFB4A (defensin beta 4A)
- DHCR7 (7-dehydrocholesterol reductase)
- FRAS1 (Fraser extracellular matrix complex subunit 1)
- GOSR2 (golgi SNAP receptor complex member 2)
- HBA2 (hemoglobin subunit alpha 2)
- HBB (hemoglobin subunit beta)
- HBE1 (hemoglobin subunit epsilon 1)
- HLA-A (major histocompatibility complex, class I, A)
- HLA-B (major histocompatibility complex, class I, B)
- HLA-C (major histocompatibility complex, class I, C)
- MTHFR (methylenetetrahydrofolate reductase)
- MUC1 (mucin 1, cell surface associated)
- MUC16 (mucin 16, cell surface associated)
- NFKB1 (nuclear factor kappa B subunit 1)
- NME1 (NME/NM23 nucleoside diphosphate kinase 1)
- NME2 (NME/NM23 nucleoside diphosphate kinase 2)
- PAH (phenylalanine hydroxylase)
- PPARG (peroxisome proliferator activated receptor gamma)
- STK35 (serine/threonine kinase 35)
- TRPV1 (transient receptor potential cation channel subfamily V member 1)
